Sexual Arousal Disorder
Homo sapiens, DisGeNET, all sources

UMLS: C0036902
Class: Mental or Behavioral Dysfunction

Score 0.3 or more (6):
CYP2D6, CYP17A1, GRIA1, GRIA3, GRIK2, PRL

Score below 0.1, mostly text-mined (1):
- ARG2 (arginase 2)
